Set: mitotic sister chromatid separation (GO:0051306)
Species: Caenorhabditis elegans
Database: WormEnrichr library GO Biological Process AutoRIF Predicted zscore
Set type: genes predicted for the term from their co-expression with genes already linked to it

Genes (200):
act-2, air-1, aly-2, aos-1, ari-1.4, asfl-1, B0205.1, B0205.9, bath-2, bath-41, bath-42, bub-3, C01G5.5, C08F8.3, C13G5.2, C49F5.3, C49F5.6, C50B6.3, capg-2, ccep-97, cdc-25.1, cdk-1, cpb-3, cpna-3, ctf-4,
cyb-1, cyb-2.2, D1007.8, D2030.8, dnj-11, dnj-23, dnj-5, dnsn-1, dpf-3, drsh-1, dsb-2, dscc-1, dsh-2, dut-1, DY3.8, EEED8.3, efl-1, egc-2, ergo-1, eri-1, eri-5, F07H5.10, F09G2.8, F10E9.3, F14D7.2,
F14H3.3, F14H3.4, F14H3.5, F14H3.6, F26A1.1, F26F4.5, F26G5.1, F33D11.10, F41G3.6, F48A11.4, F52B5.2, F52C6.2, F56F11.4, fbxa-206, fem-3, fzy-1, gip-2, gld-3, glh-3, gmpr-1, gpd-1, H31G24.3, hal-2, hcf-1, hil-5,
him-17, hira-1, hrpf-2, hsr-9, htp-2, icp-1, ifet-1, ify-1, ints-7, isw-1, K02F6.7, K07A1.17, klc-1, lex-1, lin-53, lin-54, lmn-1, lrr-1, madf-6, mbtr-1, mcm-10, mcm-3, mcm-4, mcm-6, mcm-7,
meg-1, meg-4, mei-1, mex-6, mip-2, mob-4, mop-25.3, mre-11, mrg-1, nasp-2, npp-10, npp-18, npp-19, npp-2, npp-23, npp-5, orc-4, orc-5, otub-3, pash-1, patr-1, pbs-7, pcn-1, pid-3, pig-1,
pigv-1, plk-1, pold-1, pold-2, pos-1, pri-1, prmt-9, prps-1, psf-3, puf-6, R05G9.3, R05H5.3, R11H6.5, R144.10, rad-23, rad-51, rae-1, ran-1, rfc-3, rif-1.1, rnh-2, rnr-1, rnr-2, rpa-1, rpa-2,
rpb-3, rtfo-1, san-1, scc-1, sel-10, set-22, set-24, slc-17.2, slfl-3, slx-1, smg-4, sna-2, snpc-4, spn-4, spt-16, sun-1, sut-6, swsn-2.2, T05F1.2, T09B9.1, T12G3.6, T19H12.2, T22D1.5, T23B3.1, T24D1.2,
tag-342, tba-1, tbg-1, tbp-1, tdp-1, trcs-2, tsp-12, tyms-1, ubc-9, usip-1, usp-14, W03C9.2, W04D2.4, W06B4.1, wago-1, wdr-5.1, wee-1.3, Y106G6H.6, Y14H12B.2, Y24F12A.1, Y37E11AL.3, Y42H9B.3, zen-4, zipt-2.4, ZK688.9
